# synaptic signaling

Organism: Sus scrofa
Source: Gene Ontology annotations
Aspect: biological process
Evidence codes: IBA biological aspect of ancestor; IEA electronic annotation

Cell-cell signaling to, from or within a synapse.

Genes annotated directly (3):
- CALB2 (calbindin 2): involved in, IEA
- GRM1 (glutamate metabotropic receptor 1): involved in, IEA
- RAB3GAP2 (RAB3 GTPase activating non-catalytic protein subunit 2): involved in, IBA

Further genes annotated to more specific terms (214):
A0A5G2R6Q7, ADORA2A, AGRN, ANXA9, APBA1, APBA2, APBA3, ARRB2, BEGAIN, BEST1, C1QL1, C1QL2, C1QL3, C1QL4, CACNA1E, CADM1, CADPS, CADPS2, CBLN2, CBLN4, CEP89, CHAT, CHRM1, CHRM2, CHRM3,
CHRM4, CHRM5, CHRNA1, CHRNA10, CHRNA2, CHRNA3, CHRNA4, CHRNA5, CHRNA6, CHRNA7, CHRNA9, CHRNB1, CHRNB2, CHRNB3, CHRND, CHRNG, CNIH3, CNR1, CNR2, CPLX1, CPLX2, CPLX3, CPLX4, CRH, CRHBP,
DAGLA, DLG1, DLG2, DLG3, DLG4, DOC2A, DOC2B, DOC2G, DRD1, DRD2, DRD3, DRD4, DRD5, EFR3A, ELFN1, ELFN2, F2R, FCHSD1, FCHSD2, FGF22, GABRA1, GABRA3, GABRA4, GABRA5, GABRA6,
GABRB1, GABRB2, GABRB3, GABRE, GABRG1, GABRG3, GABRP, GABRQ, GABRR1, GABRR2, GABRR3, GLRA1, GLRA2, GLRA3, GLRB, GNA11, GNAQ, GRIA1, GRIA3, GRIA4, GRID1, GRID2, GRIK2, GRIK3, GRIK5,
GRIN2A, GRIN2B, GRIN2C, GRIN2D, GRIN3A, GRIN3B, HAPLN4, HRH2, HRH3, HTR1B, HTR1D, HTR1E, HTR1F, HTR2A, HTR2B, HTR2C, HTR4, HTR6, HTR7, IGSF21, IL1RAP, IL1RAPL1, INSYN1, ITPR1, LIN7A,
LIN7B, LIN7C, LOC100154782, LOC100512810, LOC100525376, LRRK2, LY6H, LYNX1, LYPD1, LYPD2, MPP2, NAPA, NAPB, NLGN3, NOTCH1, NPAS4, NPFF, NPR2, NPY5R, NR3C1, NRXN3, NTRK2, OPRL1, OPRM1, OTOF,
P2RX1, P2RX2, P2RX3, P2RX4, P2RX5, P2RX6, P2RX7, PDZD11, PLAT, PMCH, PNOC, PRKCG, PRR7, PRRT2, PSCA, PTPRD, PVALB, RAB3A, RELA, RGS10, RIC3, RIMS1, RIMS3, RPH3A, SLC17A6,
SLC17A7, SLC17A8, SLC18A3, SLC6A2, SLC6A5, SNAP23, SNAP25, SNAP29, SNAPIN, SNCA, SNCG, SPG11, STX11, STX2, STXBP1, STXBP2, STXBP3, SV2A, SV2B, SV2C, SYN1, SYN2, SYN3, SYT1, SYT10,
SYT13, SYT2, SYT3, SYT4, SYT5, SYT8, SYT9, TENM2, TH, UNC13A, UNC13B, UNC13C, VGF, VPS54

Identifier: GO:0099536
Parent terms: is a cell-cell signaling
Child terms with annotated genes: postsynaptic signal transduction (35); trans-synaptic signaling (199); synaptic signaling via neuropeptide (5); signal release from synapse (45)
